Organism: Homo sapiens
Source: ChEA3 tissue library, brain
Content: genes co-expressed with the factor in samples of this tissue

Co-expressed genes (300):
CIAO2AP1, RP11-950K24.2, RP11-972P1.8, OR6A2, CNN2P1, TVP23CP1, EFCAB7, CIAPIN1P, CR2, H3P38, CEP78, CDC42P5, OCLM, ST6GALNAC4P1, OXCT2P1, RP11-742D12.1, SLC22A5, AC006077.4, C1QTNF9, ALDH18A1, ZNF292, DPYSL2, SLC23A1, THUMPD1, CKAP5,
RP1-76C18.1, NAALAD2, ABCA12, CTD-2353N24.1, STMN1, AC013429.5, ARIH1, SLC5A1, LDHAL6CP, RP11-526I8.2, ZNF814, CDY10P, IGKV1D-17, PHIP, CCDC77, MIDEAS, OR52L2P, THAP12P9, CSNK1A1, NEDD1, FRAS1, KDM5A, ZNF568, OR4F7P, PPP1R12A,
GEN1, GGA2, SPDYE9, H3-3B, BAG4, VPS13B, PTGR3, ARID2, SPATA6L, EIF4E, TOB1, ZNF644, TECRL, TIGD1, REDIC1, RDH16, OSTCP8, POTEC, TMEM33, BCLAF1, PGBD3, DDX5, POGZ, PPIP5K2, SPDYE11,
SUB1, RP3-407E4.4, ORC4, PTBP2, RO60, ANKHD1, HSP90AB1, TIA1, ZNF638, CLK1, OGA, SRSF6, CHD9, TASOR, RP11-986G18.3, SPDYE8, CCNT1, NUDT3, ADNP, ARID4A, RPS23P10, PARP15, EPPIN, ATOSA, SF3B1,
ASTN2, BNIP3L, PPP2R5E, ZNF286A, BLACE, ACSM2A, AGO1, CYSLTR1, HSPA13, ZNF451, TP53BP1, NR2C1, AKR1B15, SLC35F5, SULT1C5P, RP11-16E23.4, GPBP1, FAM171B, SLC22A25, LDHB, RP11-511I11.2, XPO1, PCM1, RP11-572P18.1, MIER1,
HTN3, ODF2L, UBE2W, KLHL28, RP11-123C21.2, TSC22D2, RBM39, AL023806.1, PSMB5, KCNE4, RIMKLB, RP11-153M7.3, ASB4, SCYL2, KANSL1L, PDS5B, NFIA, RP11-849F2.7, C4BPB, C1orf56, TMEM182, TCF4, ZMYM2, NXNL2, WTAP,
TUBA1A, RBPJ, KMT2E, APOL4, ARHGAP15, EYS, BMS1P1, CTD-2554C21.2, HTN1, ZPBP2, HLTF, ZNF823, PHTF2, HELB, AC013410.2, SLC39A9, ZC3H11D, INSR, MPPED2, PUM2, CNOT9, ALPK1, OR2A9P, ATF2, C2CD5,
EFCAB3, AC008072.1, TLK1, ZNF562, MRPL42, PCMTD1, SLC35B4, CIART, PIKFYVE, MAPK1IP1L, CRACR2A, DDX6, TOP2B, TENT2, UBE2G1, RP11-526A4.1, OXCT2, ERO1A, MTF2, PRR4, LCORL, DELEC1, FRK, PCMTD2, ST6GAL2,
SSBP2, JMJD1C, IGFL4, ZNF124, RANBP17, HSPBAP1, AP002962.1, PCDHA4, RBP3, TEX35, PUS7L, DNAJB7, INO80D, ZGRF1, SEPTIN7, ALG10B, MORC4, NRBF2, CNOT2, WDPCP, MYOM3, SHC4, ASB3, MAGED2, GADL1,
FOXG1, FER, INSIG2, MAK16, DERL2, LINC02898, ZNF117, CDRT15P1, NFIB, REV3L, MDM4, OPHN1, ARID1B, PGAP1, TCF12, SMG1, CCDC14, CCDC32, EIF4EP1, ZNF518B, HAT1, FNBP1L, MXD1, PFKFB2, PIBF1,
BAZ2B, TBL1XR1, TMEM209, RGPD5, XRRA1, KBTBD2, CEP95, ZBTB41, UBR5, MORF4L1, RP11-386I23.1, CTBS, ANKRD36, MYO1H, AC007906.1, RPAP2, TRA2A, MTPAP, UBR2, ABCC9, MARCKS, TPH2, RP5-1000K24.2, AASDH, EPM2AIP1,
RPL7, ROBO2, CFAP69, RBM24, GUSBP9, OR5B1P, CHP2, RP11-460G11.2, HSPE1-MOB4, ATP10B, BCL11A, CDC42BPA, PRH1-PRR4, LILRB4, HSD17B2, FAM76A, KDM3A, PEX19, FAM241A, POLR2B, ZSCAN30, TBC1D32, ZNF518A, PAFAH1B2, GNAI3

Transcription factor: ZNF10 (zinc finger protein 10)
